Organism: Homo sapiens
Source: miEAA, HMDD precursor

microRNAs (26):
hsa-mir-29a hsa-mir-126 hsa-mir-21 hsa-mir-324 hsa-mir-100 hsa-mir-199a-1 hsa-mir-34a hsa-mir-495 hsa-mir-137 hsa-mir-155 hsa-mir-375 hsa-mir-29b-2 hsa-mir-335 hsa-mir-125b-2 hsa-mir-29b-1 hsa-mir-34b hsa-mir-34c hsa-mir-125a hsa-mir-145 hsa-mir-28 hsa-mir-143 hsa-let-7c hsa-mir-125b-1 hsa-mir-199a-2 hsa-mir-1827
hsa-mir-181a-2

microRNA set: Carcinoma, Lung, Small-Cell
